Organism: Rattus norvegicus
Source: Gene Ontology annotations
Aspect: biological process
Evidence codes: IDA direct assay; IEA electronic annotation; IMP mutant phenotype; ISO sequence orthology

Genes annotated directly (7):
- App (amyloid beta precursor protein): involved in, ISO
- Arl6ip5 (ARF like GTPase 6 interacting protein 5): involved in, IDA (occurs in cerebral cortex) PMID:11242046; IMP (occurs in cerebral cortex) PMID:11242046
- Drd2 (dopamine receptor D2): involved in, IEA; ISO
- Drd3 (dopamine receptor D3): involved in, ISO
- Flot1 (flotillin 1): involved in, IEA; ISO
- Gfap (glial fibrillary acidic protein): acts upstream of or within, ISO
- Syngr3 (synaptogyrin 3): involved in, IDA PMID:19357284; IMP PMID:19357284

Further genes annotated to more specific terms (13):
Gpm6b, Snca, Itgb3, Slc18a1, Nos1, Per2, Nat8l, Rab3b, Slc17a8, Prkn, Itgb1, Tor1a, Gdnf

GO term: regulation of neurotransmitter uptake
Any process that modulates the frequency, rate or extent of the directed movement of a neurotransmitter into a neuron or glial cell.
Identifier: GO:0051580
Synonyms: regulation of neurotransmitter import; regulation of neurotransmitter reuptake
Parent terms: is a regulation of neurotransmitter transport
Regulates: regulates neurotransmitter uptake
Child terms with annotated genes: negative regulation of neurotransmitter uptake (4); positive regulation of neurotransmitter uptake (6); regulation of dopamine uptake involved in synaptic transmission (6); regulation of serotonin uptake (5); regulation of glutamate uptake involved in transmission of nerve impulse (3)
